stomach proventricular region muscularis
Mus musculus, Alliance of Genome Resources curated wild-type expression

Identifier: EMAPA:27187
Parent terms: is a stomach muscularis externa; part of stomach proventricular region
Aspect: anatomical structure

Genes expressed here (1):
- Acta2 (actin alpha 2, smooth muscle, aorta): (TS27, immunohistochemistry) PMID:28973166; (TS28, immunohistochemistry) PMID:28973166
